# primary hyperaldosteronism

Organism: Drosophila melanogaster
Source: Alliance of Genome Resources disease annotations
Evidence codes: IEA electronic annotation

An adrenal gland hyperfunction disease that results in the overproduction of aldosterone by the adrenal glands.

Associated genes (5):
- CG31928 (uncharacterized protein): marker via orthology, IEA based on REN (Hsa)
- Dop2R (Dopamine 2-like receptor): implicated via orthology, IEA based on Drd2 (Mmu)
- Spn75F (Serpin 75F): marker via orthology, IEA based on Serpina1 (Rno)
- CG31661 (uncharacterized protein): marker via orthology, IEA based on REN (Hsa)
- CG31926 (uncharacterized protein): marker via orthology, IEA based on REN (Hsa)

Further genes annotated to more specific terms (10):
Su(var)3-3, Ca-alpha1T, Rnb, MAGE, Ncc69, Irk3, ClC-a, Irk1, Galphas, NKCC

Identifier: DOID:446
Synonyms: aldosteronism; hyperaldosteronism; primary aldosteronism
Parent terms: is a adrenal gland hyperfunction
Child terms with annotated genes: familial hyperaldosteronism (3); ACTH-independent macronodular adrenal hyperplasia (3); Bartter disease (5)
